Organism: Xenopus laevis
Source: Alliance of Genome Resources disease annotations
Evidence codes: IEA electronic annotation

Associated genes (5):
- akt1.L (AKT serine/threonine kinase 1 L homeolog): implicated via orthology, IEA based on AKT1 (Hsa)
- akt1.S (AKT serine/threonine kinase 1 S homeolog): implicated via orthology, IEA based on AKT1 (Hsa)
- tp53.L (tumor protein p53 L homeolog): implicated via orthology, IEA based on TP53 (Hsa)
- tp53.S (tumor protein p53 S homeolog): implicated via orthology, IEA based on TP53 (Hsa)
- vegfd.L (vascular endothelial growth factor D): marker via orthology, IEA based on VEGFD (Hsa)

Disease: pancreatic intraductal papillary-mucinous neoplasm
A pancreatic cancer that is characterized as a slow-growing epithelial neoplasm with ductal differentiation that arises from the exocrine pancreas and grows mostly within the pancreatic ducts.
Identifier: DOID:7575
Synonyms: IPMN
Parent terms: is a malignant exocrine pancreas neoplasm
